# Severe congenital nemaline myopathy ORPHA:171430

Organism: Homo sapiens
Source: Enrichr library Orphanet Augmented 2021
Set type: genes associated with a disease
Resource: http://www.orphadata.org/

Genes (100):
ABRA, ACTA1, ACTC1, ACTN2, AMPD1, APOBEC2, ART1, ART3, ASB10, ASB11, ASB15, ASB5, ATP1B4, C10orf71, CACNA1S, CACNG1, CASQ1, CASQ2, CAV3, CAVIN4, CHRND, CKM, CKMT2, CMYA5, COX6A2,
CSRP3, DHRS7C, DUSP29, FBXO40, FSD2, HHATL, HJV, HRC, HSPB3, IDI2, KBTBD12, KBTBD13, KLHL30, KLHL38, KLHL40, KLHL41, LDB3, LMOD2, LMOD3, LRRC14B, LRRC30, LRRC39, MLIP, MYBPC1, MYF5,
MYF6, MYH1, MYH2, MYH6, MYH7, MYH7B, MYH8, MYL1, MYL11, MYL2, MYL3, MYO18B, MYOD1, MYOG, MYOM1, MYOM3, MYOT, MYOZ1, MYOZ2, NEB, NMRK2, NRAP, NT5C1A, PGAM2, PLN,
PPP1R3A, PRKAG3, PRSS42P, PYGM, RPL3L, RPL7P3, SGCA, SLN, SMCO1, SMPX, SMYD1, SRL, STYXL2, SYNPO2L, TNNC2, TNNI1, TRDN, TRIM54, TRIM63, TTN, UNC45B, VGLL2, XIRP1, XIRP2, YIPF7
